# REACTOME_RIBOSOME_QUALITY_CONTROL_RQC_COMPLEX_EXTRACTS_AND_DEGRADES_NASCENT_PEPTIDE

Organism: Homo sapiens
Source: MSigDB 2026.2.Hs, Reactome pathways

Ribosome Quality Control (RQC) complex extracts and degrades nascent peptide

Members (103):
CUL2, RPL31, RPL22L1, PSMC1, PSMD6, UBB, RPL10L, RPL27, RPL26, RPL37, VCP, PSMC4, PSMB6, SEM1, PSMA6, RPL15, UBE2D2, RPL36, PSMB2, PSMA1, PSMA4, UBC, ANKZF1, LTN1, PSMB4,
TCF25, PSMD13, RPLP0, PSMA2, PSMC6, RPL26L1, PSMD3, PSMD2, ELOC, PSMD12, RPL35, RPL36A, RPL14, RPL13A, RPL10, RPL39, RPL7, RPL39L, PSMA7, RPL21, RPL4, RPL19, PSMD1, RPL38, PSMB7,
ADRM1, RPL12, PSMC2, PSMC5, RPL18A, PSMB1, RPL41, RPL30, RPL35A, RPL3L, RPL17, PSMC3, PSMD11, RPL23, RPLP1, RPS27A, RPL22, RPL10A, RPL6, RPL36AL, PSMD14, RPL27A, RPL8, RCHY1, RPL23A,
RPL7A, RPL18, UFD1, PSMB3, PSMD7, PSMA5, RPL5, RPL11, KLHDC10, PSMB5, RPL9, NEMF, RPL24, RPLP2, UBA52, UBE2D1, RPL28, RPL3, RPL34, RPL37A, RBX1, PSMD8, RPL29, RPL13, ELOB,
RPL32, NPLOC4, PSMA3

Exact source: R-HSA-9954709
